Gene set: mir200a141
Species: Homo sapiens
Database: Harmonizome dataset GeneRIF Biological Term Annotations
Set type: biological term
Association: gene-biological term associations from literature-supported statements describing functions of genes
Measurement: association by literature curation

Genes (7):
EGF, MIR141, MIR200A, MIR200B, MIR200C, MIR429, PLCG1
